ghanaian
Homo sapiens, Harmonizome dataset GeneRIF Biological Term Annotations

Set type: biological term
Association: gene-biological term associations from literature-supported statements describing functions of genes
Measurement: association by literature curation

Genes (13):
- BSND (barttin CLCNK type accessory subunit beta)
- CCL2 (C-C motif chemokine ligand 2)
- CLCNKB (chloride voltage-gated channel Kb)
- CYP2C19 (cytochrome P450 family 2 subfamily C member 19)
- CYP2C8 (cytochrome P450 family 2 subfamily C member 8)
- CYP2C9 (cytochrome P450 family 2 subfamily C member 9)
- IL10 (interleukin 10)
- IL1B (interleukin 1 beta)
- IL1RN (interleukin 1 receptor antagonist)
- LRRK2 (leucine rich repeat kinase 2)
- OPA1 (OPA1 mitochondrial dynamin like GTPase)
- ORM2 (orosomucoid 2)
- TLR9 (toll like receptor 9)
